DYNC1I2
Homo sapiens, miEAA, miRTarBase mature

microRNAs (6):
hsa-miR-1301-3p hsa-miR-3924 hsa-miR-5583-5p hsa-miR-496 hsa-miR-3129-3p hsa-miR-4789-5p
